microRNA set: NONMMUG001273
Species: Mus musculus
Database: miEAA, NPInter mature

microRNAs (15):
mmu-miR-1224-5p, mmu-miR-6383, mmu-miR-93-5p, mmu-miR-20b-5p, mmu-miR-218-5p, mmu-miR-17-5p, mmu-miR-106a-5p, mmu-miR-216a-5p, mmu-miR-146a-5p, mmu-miR-146b-5p, mmu-miR-486a-5p, mmu-miR-154-5p, mmu-miR-106b-5p, mmu-miR-7002-3p, mmu-miR-20a-5p
